Glutamate binding, activation of AMPA receptors and synaptic plasticity
Rattus norvegicus, Reactome, Enrichment Map gene sets

Identifier: 10185453
Note: members projected from human orthologs

Genes (31):
Akap5, Ap2a1, Ap2a2, Ap2b1, Ap2m1, Ap2s1, Cacng2, Cacng3, Cacng4, Cacng8, Camk2a, Camk2b, Camk2d, Camk2g, Dlg1, Dlg4, Epb41l1, Gria1, Gria2, Gria3, Gria4, Grip1, Grip2, Mdm2, Myo6,
Nsf, Pick1, Prkca, Prkcb, Prkcg, Tspan7
